ABplppaapa
Caenorhabditis elegans, WormBase anatomy annotations

embryonic cell

Identifier: WBbt:0006205
Parent terms: is a embryonic cell

Genes expressed here (7):
- attf-4 (AT hook-containing protein attf-4): WBPaper00040986
- egl-18 (Putative transcription factor egl-18): WBPaper00004833
- elt-6 (Transcription factor elt-6): WBPaper00004833
- hcp-3 (Histone H3-like centromeric protein hcp-3): enriched, WBPaper00061340 | uncertain, WBPaper00005281
- myrf-2 (Myelin regulatory factor homolog 2, N-terminal): WBPaper00040986
- nhr-49 (NR LBD domain-containing protein;Nuclear hormone receptor family member nhr-49): WBPaper00040986
- ten-1 (EGF-like domain-containing protein;Teneurin-1;Tox-GHH domain-containing protein): WBPaper00025239

Genes expressed here: enriched, WBPaper00061340 (298):
fezf-1, slx-1, hmg-1.1, Y23H5A.2, cyb-1, dgn-1, unc-33, B0285.3, snpc-3.4, dmd-5, pen-2, sax-3, Y75B8A.18, F23B12.4, R04A9.7, lim-6, F40G9.6, Y69A2AR.32, zip-7, sld-5, gcna-1, hasp-1, cyn-13, F07E5.4, ceh-27,
fbxb-108, ztf-11, klp-19, F07A5.4, K11G9.5, Y45G5AM.7, cyb-2.2, fbxb-100, C06E7.4, pph-6, fbxb-93, ZK1248.19, C40A11.4, ctf-18, fbxc-25, ntl-9, ska-3, cnd-1, C42C1.8, spdl-1, fat-4, npp-26, col-118, R04E5.9, rsa-2,
fubl-3, fbxc-53, zag-1, fbxb-77, T05F1.4, ncam-1, Y37H2A.1, let-418, scc-3, C24H12.1, hpo-40, cdh-3, mrp-5, F22G12.3, hda-2, R04A9.9, erl-1, sys-1, W04A8.1, hpo-12, cgef-1, toca-1, F48E3.6, inx-2, ugt-50,
knl-2, F45E4.6, hst-2, mnk-1, C40A11.6, snrp-40.1, bath-38, his-29, igcm-3, atz-1, hil-3, rnr-2, Y45G5AM.5, mix-1, cpn-1, lido-7, Y17G9B.11, T28C6.11, cam-1, C42C1.12, Y95D11A.3, cdk-11.2, F02D8.4, tag-52, lin-11,
ZK1290.11, F22B8.7, F56A8.5, cdk-1, npp-16, C07E3.8, F13A7.14, C43D7.8, B0432.8, cav-1, T25E12.6, thk-1, R166.2, swsn-6, ltd-1, hlh-14, sas-1, C46C11.4, skr-19, acp-1, F08G12.1, C09G4.4, plrg-1, fcd-2, cdc-26,
Y71F9AL.6, F40G9.15, his-30, srxa-15, T16A1.10, T05B11.7, pri-2, unc-75, K01A6.5, egl-1, T24C4.2, pir-1, T22B7.4, C34F6.5, ins-2, gpa-8, T24G10.2, fbxb-35, ins-3, enee-1, Y17G9B.2, C35D10.8, F59E12.1, ces-1, flh-3,
C03C10.2, EEED8.15, Y51H4A.1, air-2, C08F1.6, lem-3, tcl-2, fbxb-106, T28B8.1, H09G03.1, zen-4, inx-19, swsn-9, C40A11.2, csn-1, F26F4.8, fbxc-19, F15A4.2, gpa-9, anoh-2, atg-9, fbxb-88, secs-1, ltah-1.2, lgc-27,
F13H10.9, skr-20, ham-1, fbxb-8, madd-2, sas-5, mom-4, zipt-3, C06E1.1, bra-1, chaf-1, lact-7, vit-1, let-504, F53H1.4, tsct-2, fbxb-107, C02B10.3, gogo-1, T01G5.8, suf-1, hex-2, pqn-59, lin-52, cpf-1,
sorf-1, K07C5.13, egl-44, eor-1, nosr-1, R166.3, pop-1, kbp-2, metl-9, gem-4, fbxb-76, C32B5.18, fbxb-42, T08B6.1, unc-6, cec-5, hrpa-1, his-24, T04D1.2, igcm-4, epg-7, egl-46, rpn-11, fbxb-37, sas-7,
nyn-2, sgo-1, mis-12, K11D12.12, F32E10.5, R04F11.3, magu-3, nse-4, pab-2, mnr-1, fbxb-67, Y94H6A.3, ccep-135, Y71F9AL.7, htz-1, mig-13, adt-1, sto-1, hpl-2, lin-35, efn-2, hst-3.2, Y47D3A.1, attf-2, ceh-44,
sea-2, rsf-1, arrd-1, Y47G6A.31, fsn-1, T11B7.2, wrm-1, pmp-3, C08F1.10, cank-26, W10D9.1, R11H6.2, C03C10.5, cutl-18, B0432.10, sap-49, ccb-2, F26F4.6, F02E9.10, C01A2.1, ZK1127.3, tag-342, cest-34, Y17G7B.21, F44F4.15,
hil-2, phf-5, nop-1, C33E10.1, tads-1, ify-1, W01C8.5, skr-21, gon-4, fbxb-45, F56A8.4, met-1, fbxb-66, jmjd-3.2, C24H12.2, ced-4, Y11D7A.19, hmg-1.2, M01D1.12, W04A8.3, H06I04.5, Y51H7C.15, Y17G9B.8
